Organism: Mus musculus
Source: Enrichr library MGI Mammalian Phenotype Level 4 2024
Set type: genes associated with a phenotype
Resource: http://www.informatics.jax.org/

Genes (10):
Akap10, Cacna1b, Cyp19a1, Adra1b, Gpsm1, REN, Oxt, Fgf2, Agtr2, Avpr1a

Gene set: Abnormal Baroreceptor Physiology MP:0004184
